# lung cancer cell

Organism: Homo sapiens
Source: TISSUES (Jensen lab), knowledge channel; confidence from 1 to 5
Aspect: BrendaTissueOBO

Cancer cell of the major organ of respiration the lung.

Genes annotated directly: confidence 4, UniProtKB-RC (137):
AKIRIN2, ANKFY1, APEX2, ASH1L, ATAD1, ATAD3A, ATP5F1A, ATP6V1F, ATRIP, AVP, AVPR2, BORCS8, BORCS8-MEF2B, C14orf93, C2CD5, CACNA1A, CACNA1D, CBFA2T3, CCDC167, CCT5, CCT6A, CD99, CDH1, CEACAM6, CENPBD1P,
CRELD2, CRMP1, CTC1, CXCL8, CYBC1, DCLRE1C, DCUN1D1, EIF3J, EIF3M, EMC8, EPCAM, EXOSC2, FAM76B, FBXL15, FERMT2, FGFBP1, FGFBP2, FOS, FUBP3, FXYD3, G3BP2, GADD45B, GET4, GRSF1, GUF1,
HAUS3, HDHD2, HDX, HILPDA, HNRNPK, HOXB7, HRAS, HTR1A, HUNK, IL15, ITPA, JUP, KIF14, KIF16B, KLHL21, KMT2A, KRAS, KRT6A, KRT6B, KRT6C, LGALS8, LRP1B, MAP1LC3B, MPP1, MS4A3,
MVP, MYD88, NAALAD2, NMNAT2, NRAS, NUDT6, NUP98, PCSK7, PGBD5, PKM, PLAUR, PRRC2B, PSMC5, RARG, RBBP5, RBBP6, RBX1, RCN2, RIOK1, RNF135, RPA1, RPL19, RPL32, RPL36, RPL36AL,
RPS27A, RTCB, RTN1, RTN2, SAT2, SCRIB, SKIC3, SLC35B2, SLC3A2, SLK, SMOX, SNAPIN, SSRP1, STC1, STK38L, SUPT16H, TARS1, TMEM222, TMPO, TNFRSF11B, TP53, TP53I3, TPD52, TRAF3IP3, TRAPPC2,
TRAPPC2B, TRPM6, TRPT1, TWF2, UBA52, UBB, UBC, UQCC6, XPA, YTHDF2, ZG16B, ZNF695

Identifier: BTO:0000551
Child terms with annotated genes: bronchogenic carcinoma cell (27); mucoepidermoid carcinoma cell (8)
